Gene set: Inh L1 LAMP5 BMP2 - Brain
Species: Homo sapiens
Database: Enrichr library HuBMAP ASCTplusB augmented 2022
Set type: marker genes of a cell type
Resource: https://hubmapconsortium.github.io/ccf-asct-reporter/

Genes (102):
ACTN1, ADAM19, ADCY6, AFAP1, AGRN, AMOTL1, ARMC9, B4GALT5, CALD1, CAPN2, CAV1, CCN1, CCN2, CCNYL1, CKAP4, CNOT12, COL12A1, COL1A2, COL4A1, COL4A2, COL5A1, COL5A2, CRIM1, CTDSPL, CTNNAL1,
CTNND1, CTTN, DAG1, DCBLD1, DLG5, DNMBP, ECE1, ECM1, EFNB2, EXT1, EXT2, FBN1, FERMT2, FHL2, FKBP10, FKBP9, FLNB, FN1, FREM1, FRMD6, FSTL1, GLT8D2, GNG12, GULP1, HDLBP,
HFM1, IFT57, JAG1, KCTD10, KIF7, KIRREL1, KITLG, LAMB1, LAMC1, LOX, LRIG3, LTBP1, MAGED1, MFGE8, MSANTD3, MTMR11, MYO1B, NDST1, NECTIN3, NHSL3, NID2, NRP1, PALLD, PAM, PARVA,
PHLDB2, PLK2, PLOD2, PLS3, PLXNA1, PPFIBP1, PRSS23, PTGFRN, PTPN21, PTPRK, RCN1, RHBDF1, RHOBTB1, RND3, SEPTIN11, SMAD3, SNX7, SVIL, TEAD1, THBS3, TPM1, TRAM2, TRIM45, VANGL1, VCL,
YAP1, ZNF334
